Organism: Homo sapiens
Source: ChEA3 tissue library, lung
Content: genes co-expressed with the factor in samples of this tissue

Co-expressed genes (300):
PRELID1P2, REXO1L9P, KATNBL1P4, CDY19P, RP11-572H4.1, LORICRIN, CRYGFP, LCE3E, E2F4P1, H4C12, KPLCE, OR6C7P, RP11-358N4.3, RP11-153F5.3, OR51H1, RP11-782E2.2, AC018865.5, AGPAT5P1, SPRR2G, LCE1C, RP11-154D9.1, RP11-292K15.2, ZACNP1, AZGP1P2, AC013467.1,
OR1P1, SLC25A1P3, FMO8P, XXBAC-BPG299F13.16, TRBV12-2, RP11-1396O13.22, TSPY6P, MRPS36P4, YWHAQP9, TBL1YP1, AC010967.1, MTCO2P25, CYP2A7P1, SAPCD2P1, CYCSP26, RP11-98L5.5, AC023347.2, PRKACG, LCE3D, RP11-14N4.1, RP11-841C19.4, CTBP2P3, RP11-1396O13.13, LCE1F, RP11-219H23.2,
NMD3P2, CICP7, AC002314.4, BORCS8, SRRM4, LCE2D, LCE2B, SCDP1, OR7E4P, MAPK6P2, IGLV11-55, RP11-535I24.2, GOLGA2P9, POM121L12, RP1-273P12.1, POU5F1P2, OR51E2, RPSAP37, DCAF8L2, OR7E41P, PIN1P1, NDUFB10P2, SYCN, AC000362.1, TSEN2P1,
LCE5A, RP11-368P15.1, FBXL2, RP13-146A14.1, AZU1, OR6C72P, CTD-2533K21.3, RP11-793H4.1, NMNAT1P5, OR5AP2, RP11-232D9.2, RPS11P1, OR10H5, LCE2C, KY, OR51C4P, RPSAP25, VENTX, GABRA3, SDC4P, MTND1P17, AC010141.4, RP11-438O11.1, LGALS16, RPL23AP27,
CIMIP4, SLC12A5, OR7E96P, KRT71, AP000445.1, RP11-184C23.1, RP13-198D9.4, AC004911.2, ABC12-47964100C23.1, FRG1, KRTAP10-2, RP11-354K4.1, CACNG5, ARGFX, OR13C9, TMCO5B, RP11-157J24.1, HOXB13, AC010740.1, EEF1A1P27, RP11-498M14.1, RP11-497H16.5, AC138744.2, OR6C73P, OR6B1,
TUBB4BP7, TMEM176A, VN1R33P, RP13-347D8.7, RP11-56P9.4, H3P4, RP11-160A9.3, RBMY2EP, RP11-465K4.4, AP000438.4, SBK1, CNN2P6, H2BP2, BNIP3P34, MARCKSL1P2, RP11-824M15.3, ELAVL3, LGALS13, OR2AT2P, CYP3A51P, TTBK1, NPIPB6, RP11-814E24.1, ARGFXP1, BP-2168N6.1,
HLA-V, RP11-204K16.1, ZNF781, RP13-644M16.1, PLCD4, ZNF90P3, PPIE, NTSR2, CAMK2B, RP11-109P14.8, ART2P, RP1-305G21.1, BSX, PDP2, MC2R, KIAA0586, POMZP3, CTD-2369P2.10, RP3-406A7.1, HSD3B2, KCNJ5, AC009263.2, PTCH2, CDV3P1, DMRTC1,
GREB1, TUBD1, RP11-543E8.2, OR10D3, RIMBP3, OR7E162P, H2BC2P, LGR6, SEC22A, RPL9P16, HLCS, AMT, SYT4, TRIM34, KRT8P10, SEPTIN14P24, IGHV8-51-1, CCDC13, WDR31, LA16C-3G11.7, RPL10L, PCDHGB8P, SEC11C, RP11-322A17.3, ZNF500,
ADAD1P2, RPSAP31, OR52X1P, BHLHA9, MAPK12, GPR137C, TMEM120B, OR51P1P, DDC, ACTBL2, H4C1, RP11-172C16.4, OR8B1P, ACTR3BP5, RP3-422G23.4, IQCJ-SCHIP1, RP11-538P18.1, AC098614.2, IGHVIII-13-1, DACT3, WDR82P2, ST8SIA5, ZGLP1, CTD-2593A12.4, DLX1,
UBBP1, GABRA2, HLA-F, RPS8P3, SIAE, AL354828.1, SCGN, EIF4A1P6, RP11-347C18.1, FAM9A, TGIF2LX, ADGRD2, HNRNPA1P46, CHAF1B, CD24P4, C3orf70, ASCL1, CLVS2, GTF2IRD2, TMEM130, OXCT2, WNK4, MYCL, DDX25, RP11-39C10.1,
RP11-567G24.1, OR7D2, RP11-395C17.1, PLEKHJ1, RP11-810K23.6, EEF1A1P10, RP11-334L9.1, ACTG1P21, OR7D1P, ATP5F1BP1, GET1P1, USP41P, MRPS17P1, RP4-738P15.4, POTEKP, RP13-77O11.8, SSX15P, NEK4, POTEB3, NPM1P49, EEF1A1P12, NPAP1P3, ZSWIM1, RP11-343B5.1, RP6-29D12.3,
ATP5PD, RPL7P5, RP11-76H14.5, NF1P11, ANKS1B, NPHP1, ST8SIA3, RPS15AP25, SCG3, KRT19P4, HSP90B2P, RP11-1267H10.3, RP11-388B24.4, IMPDH1P6, POU2AF1, HMGB1P32, H4C9, RPL29P24, NOL4, RPL31P60, B3GAT3P1, OR1S1, OR51A7, RANP3, MT1P3

Transcription factor: DBX1 (developing brain homeobox 1)
